# neurofibroma

Organism: Homo sapiens
Source: Harmonizome dataset DISEASES Text-mining Gene-Disease Association Evidence Scores
Set type: disease
Association: gene-disease associations from automated text-mining of biomedical literature
Measurement: association by text-mining

A moderately firm, benign, encapsulated tumor resulting from proliferation of SCHWANN CELLS and FIBROBLASTS that includes portions of nerve fibers. The tumors usually develop along peripheral or cranial nerves and are a central feature of NEUROFIBROMATOSIS 1, where they may occur intracranially or involve spinal roots. Pathologic features include fusiform enlargement of the involved nerve. Microscopic examination reveals a disorganized and loose cellular pattern with elongated nuclei intermixed with fibrous strands. (From Adams et al., Principles of Neurology, 6th ed, p1016). An intraneural or extraneural neoplasm arising from nerve tissues and neural sheaths. It is composed of perineurial-like fibroblasts and Schwann cells. It usually presents as a localized cutaneous lesion and less often as a circumscribed peripheral nerve mass. Patients with neurofibromatosis type 1 present with multiple masses. Neurofibromas which arise from major nerves and plexiform neurofibromas are precursor lesions to malignant peripheral nerve sheath tumors.|A moderately firm, benign, encapsulated tumor resulting from proliferation of SCHWANN CELLS and FIBROBLASTS that includes portions of nerve fibers. The tumors usually develop along peripheral or cranial nerves and are a central feature of NEUROFIBROMATOSIS 1, where they may occur intracranially or involve spinal roots. Pathologic features include fusiform enlargement of the involved nerve. Microscopic examination reveals a disorganized and loose cellular pattern with elongated nuclei intermixed with fibrous strands (MeSH). (Experimental Factor Ontology, EFO_0000622)

Genes (133):
NF1 NF2 NFIC NFIX CD34 COPRS B3GAT1 CLDN1 CLDN7 ENO2 ADAP2 TEFM UTP6 RAB11FIP4 LRRC37B NGFR DHH TP53 CRLF3 MLANA INSRR SLC2A1 MITF SEMA4F HAVCR1
ATAD5 EVI2A EVI2B MDK NID1 MIB1 GFAP PRKG2 CDKN2B RARRES1 CDKN2A KIT MSH4 NGF ZHX2 SST KRTAP1-3 KRTAP1-1 CD68 PAAF1 PRNT CALB2 LIMK2 TAP1 CREB3L2
NRG1 CLEC2A S100A6 KDM6B ASIC2 SMUG1 S100P ILF3 SYP NUMBL FBXO42 PDGFRA CCN5 FGF2 SPA17 ANK3 NNAT BMP3 MBP MXI1 SOX10 GLI1 DSP TPD52 AP3B1
S100A9 NEK2 XRCC5 FN1 SPRED1 SMARCB1 KRT3 CCN3 S100A1 RB1 PDPN CCN4 MB MT3 MTOR PROS1 CNP AGO2 OMG SHC2 PTEN PPP3R1 SDHD KITLG SOX9
DCD PBK ACOT7 SUZ12 F8 MET CUL1 CXADR CKMT1A HRAS CKMT2 PDGFRB FES FGR THRA ROS1 DCK HLA-E BUB1B MYB MAG CCN1 PIDD1 FBN2 CDC42
TNFRSF10B FLT4 DAPK1 PTPRC ERBB3 WDFY2 NRAS PPY
